Organism: Mus musculus
Source: MSigDB 2026.2.Mm, Mammalian Phenotype Ontology

Members (49):
Slc4a7 Kcnk6 Bmal1 Col3a1 Hprt1 Rgs2 Cacna1h Smtnl1 Kcnmb1 Rora Cav1 Vim Acta2 Adra1a Smtn Ncf1 Npy1r Avpr1a Stk39 P2ry6 Agtr2 Trpc6 Adra2b Il10 Arhgef12
Ppp1r14a Esr2 Lepr Kcna5 Cyp2j5 Arhgap18 Arhgap42 Apex1 Appl1 Poldip2 Asic2 Ren1 Myh11 Uts2r Ddah1 Fgf2 Nos3 Adra1b Ptger2 Bmpr2 Pdc Or51e1 Atp2b4 Cul3

Gene list: MP_ABNORMAL_VASOCONSTRICTION
anomaly in the narrowing of the blood vessels by smooth muscle contraction
Exact source: MP:0000250
